Organism: Mus musculus
Source: Gene Ontology annotations (part 1 of 4)
Aspect: biological process
Evidence codes: IBA biological aspect of ancestor; IC inferred by curator; IDA direct assay; IEA electronic annotation; IGI genetic interaction; IMP mutant phenotype; IPI physical interaction; ISA sequence alignment; ISO sequence orthology; ISS sequence or structural similarity; RCA reviewed computational analysis; TAS traceable author statement

Genes annotated directly (1199):
- Or2at1: acts upstream of or within, ISA PMID:14611657 | involved in, IEA
- Or6f2: acts upstream of or within, ISO PMID:14611657 | involved in, IEA
- Or10d4c: acts upstream of or within, ISA PMID:14611657 | involved in, IEA
- Or52k2: acts upstream of or within, ISA PMID:14611657 | involved in, IEA
- Or5b113: acts upstream of or within, ISA PMID:14611657 | involved in, IEA; IBA
- Or5b98: acts upstream of or within, ISA PMID:14611657 | involved in, IEA; IBA
- Or2y13: acts upstream of or within, ISA PMID:14611657 | involved in, IEA
- Or52a24: acts upstream of or within, ISA PMID:14611657 | involved in, IEA
- Or4b1d (olfactory receptor family 4 subfamily B member 1D): acts upstream of or within, ISA PMID:14611657 | involved in, IEA
- Or5b24: acts upstream of or within, ISA PMID:14611657 | involved in, IEA; IBA
- Or8k53: acts upstream of or within, ISA PMID:14611657 | involved in, IEA; IBA
- Or4c15b: acts upstream of or within, ISA PMID:14611657 | involved in, IEA
- Or7c19: acts upstream of or within, ISA PMID:14611657 | involved in, IEA
- Or2y14: acts upstream of or within, ISA PMID:14611657 | involved in, IEA
- Or7e178: acts upstream of or within, ISA PMID:14611657 | involved in, IEA
- Or1j19: acts upstream of or within, ISA PMID:14611657 | involved in, IEA
- Or2z2: acts upstream of or within, ISA PMID:14611657 | involved in, IEA
- Or52e8b: acts upstream of or within, ISA PMID:14611657 | involved in, IEA
- Or4k37: acts upstream of or within, ISA PMID:14611657 | involved in, IEA
- Or52s1b: acts upstream of or within, ISA PMID:14611657 | involved in, IEA
- Or8b9: acts upstream of or within, ISA PMID:14611657 | involved in, IEA; IBA
- Gnao1: acts upstream of or within, TAS PMID:2508088; IMP PMID:9501252 | involved in, IEA; ISO
- Akap13 (A kinase anchor protein 13): involved in, ISS; ISO
- Prex2: acts upstream of or within, ISO | involved in, IBA
- Or10g3b: acts upstream of or within, ISA PMID:14611657 | involved in, IEA
- Or11j4: acts upstream of or within, ISA PMID:14611657 | involved in, IEA
- Or8b12b: acts upstream of or within, ISA PMID:14611657 | involved in, IEA; IBA
- Fcna: involved in, ISS
- Or13a27: acts upstream of or within, ISA PMID:14611657 | involved in, IEA
- Rgs6: acts upstream of or within, TAS PMID:11342430 | involved in, IEA; IBA
- Or2l5: acts upstream of or within, ISA PMID:14611657 | involved in, IEA
- Or2ah1: acts upstream of or within, ISA PMID:14611657 | involved in, IEA
- Or6c209: acts upstream of or within, ISA PMID:14611657 | involved in, IEA
- Or2o1: acts upstream of or within, ISA PMID:14611657 | involved in, IEA
- Or5m3: acts upstream of or within, ISA PMID:14611657 | involved in, IEA; IBA
- Or5p67: acts upstream of or within, ISA PMID:14611657 | involved in, IEA
- Or10z1: acts upstream of or within, ISA PMID:14611657 | involved in, IEA
- Or8b57: acts upstream of or within, ISA PMID:14611657 | involved in, IEA; IBA
- Or7g29: acts upstream of or within, ISA PMID:14611657 | involved in, IEA
- Or8d1b (olfactory receptor family 8 subfamily D member 1B): acts upstream of or within, ISA PMID:14611657 | involved in, IEA; IBA
- Or2v2: acts upstream of or within, ISA PMID:14611657 | involved in, IEA
- Inpp5k: involved in, IDA PMID:21938401
- Or4f14b: acts upstream of or within, ISA PMID:14611657 | involved in, IEA
- Or5al6: acts upstream of or within, ISA PMID:14611657 | involved in, IEA; IBA
- Or8b50: acts upstream of or within, ISA PMID:14611657 | involved in, IEA; IBA
- Or4d10: acts upstream of or within, ISA PMID:14611657 | involved in, IEA
- Or5k15: acts upstream of or within, ISA PMID:14611657 | involved in, IEA
- Or7a35 (olfactory receptor family 7 subfamily A member 35): acts upstream of or within, ISA PMID:14611657 | involved in, IEA
- Plcb3: involved in, IBA; ISO
- Or5ak20: acts upstream of or within, ISA PMID:14611657 | involved in, IEA; IBA
- Or4k45: acts upstream of or within, ISA PMID:14611657 | involved in, IEA
- Or9r7: acts upstream of or within, ISA PMID:14611657 | involved in, IEA
- Or4c11c: acts upstream of or within, ISA PMID:14611657 | involved in, IEA
- Or5b117: acts upstream of or within, ISA PMID:14611657 | involved in, IEA; IBA
- Or5p63: acts upstream of or within, ISA PMID:14611657 | involved in, IEA
- Or5au1: acts upstream of or within, ISA PMID:14611657 | involved in, IEA
- Or10g1b: acts upstream of or within, ISA PMID:14611657 | involved in, IEA
- Or56b35: acts upstream of or within, ISA PMID:14611657 | involved in, IEA
- Taar8b: acts upstream of or within, RCA PMID:15718104 | involved in, IEA; IBA
- Or1ab2: acts upstream of or within, ISA PMID:14611657 | involved in, IEA
- Or5p80 (olfactory receptor family 5 subfamily P member 80): acts upstream of or within, ISA PMID:14611657 | involved in, IEA
- Or8g35: acts upstream of or within, ISA PMID:14611657 | involved in, IEA; IBA
- Or4a67: acts upstream of or within, ISA PMID:14611657 | involved in, IEA
- Or10aa3: acts upstream of or within, ISA PMID:14611657 | involved in, IEA
- Or51f5: acts upstream of or within, ISA PMID:14611657 | involved in, IEA
- Or4c106: acts upstream of or within, ISA PMID:14611657 | involved in, IEA
- Or5g26: acts upstream of or within, ISA PMID:14611657 | involved in, IEA
- Or14a256: acts upstream of or within, ISA PMID:14611657 | involved in, IEA
- Or6aa1: acts upstream of or within, ISA PMID:14611657 | involved in, IEA
- Or2t44: acts upstream of or within, ISA PMID:14611657 | involved in, IEA
- Or10p1: acts upstream of or within, ISA PMID:14611657 | involved in, IEA
- Or10k2: acts upstream of or within, ISA PMID:14611657 | involved in, IEA
- Or8d6: acts upstream of or within, ISA PMID:14611657 | involved in, IEA; IBA
- Or4c113: acts upstream of or within, ISA PMID:14611657 | involved in, IEA
- Or5k1b: acts upstream of or within, ISA PMID:14611657 | involved in, IEA
- Or4q3: acts upstream of or within, ISA PMID:14611657 | involved in, IEA
- Or10ag53: acts upstream of or within, ISA PMID:14611657 | involved in, IEA
- Or13l2: acts upstream of or within, ISA PMID:14611657 | involved in, IEA
- Or52ab4: acts upstream of or within, ISA PMID:14611657 | involved in, IEA
- Or1e17: acts upstream of or within, ISA PMID:14611657 | involved in, IEA
- Ric8b: involved in, IDA PMID:16754875; IDA PMID:21467038; IDA PMID:22114146; IBA
- Or2t49: acts upstream of or within, ISA PMID:14611657 | involved in, IEA
- Or51r1: acts upstream of or within, ISA PMID:14611657 | involved in, IEA
- Or52ab2: acts upstream of or within, ISA PMID:14611657 | involved in, IEA
- Or6k2: acts upstream of or within, ISA PMID:14611657 | involved in, IEA
- Or5ak24 (olfactory receptor family 5 subfamily AK member 24): acts upstream of or within, ISA PMID:14611657 | involved in, IEA; IBA
- Or8d4: acts upstream of or within, ISA PMID:14611657 | involved in, IEA; IBA
- Or7d10: acts upstream of or within, ISA PMID:14611657 | involved in, IEA
- Or8b49 (olfactory receptor family 8 subfamily B member 49): acts upstream of or within, ISA PMID:14611657 | involved in, IEA; IBA
- Or52h2 (olfactory receptor family 52 subfamily H member 2): acts upstream of or within, ISA PMID:14611657 | involved in, IEA
- Or5j3: acts upstream of or within, ISO PMID:14611657 | involved in, IEA
- Gnb4: acts upstream of or within, TAS PMID:1543505 | involved in, IBA
- Or10j3: acts upstream of or within, ISA PMID:14611657 | involved in, IEA
- Or5g25: acts upstream of or within, ISA PMID:14611657 | involved in, IEA
- Or4f61 (olfactory receptor family 4 subfamily F member 61): acts upstream of or within, ISA PMID:14611657 | involved in, IEA
- Or4k15 (olfactory receptor family 4 subfamily K member 15): acts upstream of or within, ISA PMID:14611657 | involved in, IEA
- Or8d23: acts upstream of or within, ISO PMID:14611657 | involved in, IEA; IBA
- Or1e1c: acts upstream of or within, ISA PMID:14611657 | involved in, IEA
- Or4c12b: acts upstream of or within, ISA PMID:14611657 | involved in, IEA
- Or5d43: acts upstream of or within, ISA PMID:14611657 | involved in, IEA; IBA
- Or1e23: acts upstream of or within, ISA PMID:14611657 | involved in, IEA
- Or2bd2: acts upstream of or within, ISA PMID:14611657 | involved in, IEA
- Or9s23: acts upstream of or within, ISA PMID:14611657 | involved in, IEA
- Or7g17: acts upstream of or within, ISA PMID:14611657 | involved in, IEA
- Or2b2b: acts upstream of or within, ISO PMID:14611657 | involved in, IEA
- Or7g18: acts upstream of or within, ISA PMID:14611657 | involved in, IEA
- Or10al4: acts upstream of or within, ISA PMID:14611657 | involved in, IEA
- Adra2a: acts upstream of or within, IDA PMID:15218143 | involved in, IEA; ISO
- Or56a5: acts upstream of or within, ISA PMID:14611657 | involved in, IEA
- Or5p5 (olfactory receptor family 5 subfamily P member 5): acts upstream of or within, ISA PMID:14611657 | involved in, IEA
- Syk: acts upstream of or within, TAS PMID:11676469
- Or10d1b: acts upstream of or within, ISA PMID:14611657 | involved in, IEA
- Or4e5: acts upstream of or within, ISA PMID:14611657 | involved in, IEA
- Or5b118: acts upstream of or within, ISA PMID:14611657 | involved in, IEA; IBA
- Or4c10b: acts upstream of or within, ISA PMID:14611657 | involved in, IEA
- Or4c108: acts upstream of or within, ISA PMID:14611657 | involved in, IEA
- Or8b51: acts upstream of or within, ISA PMID:14611657 | involved in, IEA; IBA
- Or14a258: acts upstream of or within, ISA PMID:14611657 | involved in, IEA
- Or2y1f (olfactory receptor family 2 subfamily Y member 1F): acts upstream of or within, ISA PMID:14611657 | involved in, IEA
- Or14c43: acts upstream of or within, ISA PMID:14611657 | involved in, IEA
- Or8g17: acts upstream of or within, ISA PMID:14611657 | involved in, IEA; IBA
- Or52z1: acts upstream of or within, ISA PMID:14611657 | involved in, IEA
- Or52j3: acts upstream of or within, ISA PMID:14611657 | involved in, IEA
- Or2n1: acts upstream of or within, ISA PMID:14611657 | involved in, IEA
- Or52s1: acts upstream of or within, ISA PMID:14611657 | involved in, IEA
- Or12e13: acts upstream of or within, ISA PMID:14611657 | involved in, IEA
- Or6c206: acts upstream of or within, ISA PMID:14611657 | involved in, IEA
- Or2j3: acts upstream of or within, ISA PMID:14611657 | involved in, IEA
- Or4l1: acts upstream of or within, ISA PMID:14611657 | involved in, IEA
- Or6a2: acts upstream of or within, ISA PMID:14611657 | involved in, IEA
- Or5b120: acts upstream of or within, ISA PMID:14611657 | involved in, IEA; IBA
- Or4d6: acts upstream of or within, ISA PMID:14611657 | involved in, IEA
- Or6c219: acts upstream of or within, ISA PMID:14611657 | involved in, IEA
- Or9a2: acts upstream of or within, ISA PMID:14611657 | involved in, IEA
- Sstr1: acts upstream of or within, IMP PMID:7929134 | involved in, IEA
- Or52n4: acts upstream of or within, ISA PMID:14611657 | involved in, IEA
- Cga: involved in, ISS; IBA; IEA; ISO
- Gast (gastrin): involved in, IBA; ISO; IEA
- Or4p7: acts upstream of or within, ISA PMID:14611657 | involved in, IEA
- Or8g51: acts upstream of or within, ISA PMID:14611657 | involved in, IEA; IBA
- Or7e177: acts upstream of or within, ISA PMID:14611657 | involved in, IEA
- Or4f47: acts upstream of or within, ISA PMID:14611657 | involved in, IEA
- Or4c107: acts upstream of or within, ISA PMID:14611657 | involved in, IEA
- Or5t7: acts upstream of or within, ISA PMID:14611657 | involved in, IEA
- Or1q1: acts upstream of or within, ISA PMID:14611657 | involved in, IEA
- Ric8a: involved in, IDA PMID:22114146; IBA; ISO; IEA
- Or8s8: acts upstream of or within, ISA PMID:14611657 | involved in, IEA
- Or1o3: acts upstream of or within, ISA PMID:14611657 | involved in, IEA
- Or52n4b: acts upstream of or within, ISA PMID:14611657 | involved in, IEA
- Or5al5: acts upstream of or within, ISA PMID:14611657 | involved in, IEA; IBA
- Or6z7: acts upstream of or within, ISA PMID:14611657 | involved in, IEA
- Or5b123: acts upstream of or within, ISA PMID:14611657 | involved in, IEA; IBA
- Or8c16: acts upstream of or within, ISA PMID:14611657 | involved in, IEA; IBA
- Or5p56: acts upstream of or within, ISA PMID:14611657 | involved in, IEA
- Or5p73: acts upstream of or within, ISA PMID:14611657 | involved in, IEA
- Or5an6: acts upstream of or within, ISA PMID:14611657 | involved in, IEA
- Or52r1: acts upstream of or within, ISA PMID:14611657 | involved in, IEA
- Hcar1: involved in, IDA PMID:19047060; IEA; IBA
- Or8h8: acts upstream of or within, ISA PMID:14611657 | involved in, IEA; IBA
- Or8k35: acts upstream of or within, ISA PMID:14611657 | involved in, IEA; IBA
- Or5h18: acts upstream of or within, ISA PMID:14611657 | involved in, IEA
- Sstr2 (somatostatin receptor 2): acts upstream of or within, IMP PMID:7929134 | involved in, IEA
- Or5v1b: acts upstream of or within, ISO PMID:14611657 | involved in, IEA
- Or5aq6: acts upstream of or within, ISA PMID:14611657 | involved in, IEA
- Or51ab3: acts upstream of or within, ISA PMID:14611657 | involved in, IEA
- Or51a6: acts upstream of or within, ISA PMID:14611657 | involved in, IEA
- Lpar3: acts upstream of or within, IMP (occurs in CNS neuron (sensu Vertebrata); occurs in hippocampus) PMID:22465231 | involved in, IEA; ISO
- Tafa5: acts upstream of or within, ISO PMID:29453251 | involved in, IBA
- Or3a4: acts upstream of or within, ISA PMID:14611657 | involved in, IEA
- Ffar4: acts upstream of or within, IDA PMID:15619630 | involved in, IEA; IBA; ISO
- Or5w1b: acts upstream of or within, ISA PMID:14611657 | involved in, IEA; IBA
- Or5al7: acts upstream of or within, ISA PMID:14611657 | involved in, IEA; IBA
- Or10j7: acts upstream of or within, ISA PMID:14611657 | involved in, IEA
- Gnb5: acts upstream of or within, IDA PMID:15897264 | involved in, IEA; ISO
- Or51a10: acts upstream of or within, ISA PMID:14611657 | involved in, IEA
- Or5p72: acts upstream of or within, ISA PMID:14611657 | involved in, IEA
- Or7e168: acts upstream of or within, ISA PMID:14611657 | involved in, IEA
- Or2f1: acts upstream of or within, ISO PMID:14611657 | involved in, IEA
- Or7g26: acts upstream of or within, ISA PMID:14611657 | involved in, IEA
- Or8j3: acts upstream of or within, ISA PMID:14611657 | involved in, IEA; IBA
- Or8g21: acts upstream of or within, ISA PMID:14611657 | involved in, IEA; IBA
- Or10d5j: acts upstream of or within, ISA PMID:14611657 | involved in, IEA
- Or8g36: acts upstream of or within, ISA PMID:14611657 | involved in, IEA; IBA
- Or2y1c: acts upstream of or within, ISA PMID:14611657 | involved in, IEA
- Or51ai2: acts upstream of or within, ISA PMID:14611657 | involved in, IEA
- Or5p57: acts upstream of or within, ISA PMID:14611657 | involved in, IEA
- Or6ae1: acts upstream of or within, ISA PMID:14611657 | involved in, IEA
- Or6c201: acts upstream of or within, ISA PMID:14611657 | involved in, IEA
- Or4p18: acts upstream of or within, ISA PMID:14611657 | involved in, IEA
- Or6k6: acts upstream of or within, ISA PMID:14611657 | involved in, IEA
- Or5l13: acts upstream of or within, ISA PMID:14611657 | involved in, IEA; IBA
- Or8k33: acts upstream of or within, ISA PMID:14611657 | involved in, IEA; IBA
- Or8g2: acts upstream of or within, ISA PMID:14611657 | involved in, IEA; IBA
- Or5an9: acts upstream of or within, ISA PMID:14611657 | involved in, IEA
- Or8g50 (olfactory receptor family 8 subfamily G member 50): acts upstream of or within, ISA PMID:14611657 | involved in, IEA; IBA
- Or2aa1: acts upstream of or within, ISA PMID:14611657 | involved in, IEA
- Or55b4: acts upstream of or within, ISA PMID:14611657 | involved in, IEA
- Or51h5: acts upstream of or within, ISA PMID:14611657 | involved in, IEA
- Gprc6a: acts upstream of or within, IDA PMID:16199532 | involved in, IEA
- Or5b124: acts upstream of or within, ISA PMID:14611657 | involved in, IEA; IBA
- Or6f1 (olfactory receptor family 6 subfamily F member 1): acts upstream of or within, ISA PMID:14611657 | involved in, IEA
- Or4k47 (olfactory receptor family 4 subfamily K member 47): acts upstream of or within, ISA PMID:14611657 | involved in, IEA
- Lpar1: acts upstream of or within, IDA PMID:15755723 | involved in, IDA PMID:8922387; IDA PMID:9600933; IEA; ISO
- Or7g30: acts upstream of or within, ISA PMID:14611657 | involved in, IEA
- Rapgef2: involved in, IDA PMID:23800469; IEA; ISO
- Or51af1: acts upstream of or within, ISA PMID:14611657 | involved in, IEA
- Or2a56: acts upstream of or within, ISA PMID:14611657 | involved in, IEA
- Or2t48 (olfactory receptor family 2 subfamily T member 48): acts upstream of or within, ISA PMID:14611657 | involved in, IEA
- Or1e19: acts upstream of or within, ISA PMID:14611657 | involved in, IEA
- Or6b6: acts upstream of or within, ISA PMID:14611657 | involved in, IEA
- Or5t15: acts upstream of or within, ISA PMID:14611657 | involved in, IEA
- Or5ak4: acts upstream of or within, ISA PMID:14611657 | involved in, IEA; IBA
- Or2q1 (olfactory receptor family 2 subfamily Q member 1): acts upstream of or within, ISA PMID:14611657 | involved in, IEA
- Or4c102: acts upstream of or within, ISA PMID:14611657 | involved in, IEA
- Or8s2 (olfactory receptor family 8 subfamily S member 2): acts upstream of or within, ISA PMID:14611657 | involved in, IEA
- Or4k51 (olfactory receptor family 4 subfamily K member 51): acts upstream of or within, ISA PMID:14611657 | involved in, IEA
- Or6c69c: acts upstream of or within, ISA PMID:14611657 | involved in, IEA
- Or4c3: acts upstream of or within, ISA PMID:14611657 | involved in, IEA
- Or1e32: acts upstream of or within, ISA PMID:14611657 | involved in, IEA
- Prokr2: acts upstream of or within, TAS PMID:12024206 | involved in, IEA; IBA
- Or5k16: acts upstream of or within, ISA PMID:14611657 | involved in, IEA
- Npw (neuropeptide W): involved in, IBA; ISO; IEA
- Or1aa2: acts upstream of or within, ISA PMID:14611657 | involved in, IEA
- Or3a10: acts upstream of or within, ISA PMID:14611657 | involved in, IEA
- Gde1 (glycerophosphodiester phosphodiesterase 1): acts upstream of or within, ISO PMID:10760272
- Or4g17: acts upstream of or within, ISA PMID:14611657 | involved in, IEA
- Or6c69 (olfactory receptor family 6 subfamily C member 69): acts upstream of or within, ISA PMID:14611657 | involved in, IEA
- Or1j20: acts upstream of or within, ISA PMID:14611657 | involved in, IEA
- Or8b52: acts upstream of or within, ISA PMID:14611657 | involved in, IEA; IBA
- Or2w2: acts upstream of or within, ISA PMID:14611657 | involved in, IEA
- Ffar3: involved in, IDA PMID:19047060; IMP PMID:23665276; IGI with Ffar2 (negatively regulates insulin secretion) PMID:25581519; IMP (occurs in type B pancreatic cell) PMID:26091414; 5 more
- Or5b97: acts upstream of or within, ISA PMID:14611657 | involved in, IEA; IBA
- Or2y16: acts upstream of or within, ISA PMID:14611657 | involved in, IEA
- Or10d4: acts upstream of or within, ISA PMID:14611657 | involved in, IEA
- Or9g20: acts upstream of or within, ISA PMID:14611657 | involved in, IEA
- Npffr2: acts upstream of or within, ISS PMID:10837915 | involved in, IEA
- Or8k40: acts upstream of or within, ISA PMID:14611657 | involved in, IEA; IBA
- Or10q1b (olfactory receptor family 10 subfamily Q member 1B): acts upstream of or within, ISA PMID:14611657 | involved in, IEA
- Adgrv1: involved in, IDA PMID:24191038; IEA
- Or4c1: acts upstream of or within, ISA PMID:14611657 | involved in, IEA
- Or5aq1b: acts upstream of or within, ISA PMID:14611657 | involved in, IEA
- Or5p50: acts upstream of or within, ISA PMID:14611657 | involved in, IEA
- Or6c88 (olfactory receptor family 6 subfamily C member 88): acts upstream of or within, ISA PMID:14611657 | involved in, IEA
- Or1e29: acts upstream of or within, ISA PMID:14611657 | involved in, IEA
- Or10ab4: acts upstream of or within, ISA PMID:14611657 | involved in, IEA
- Or10v1: acts upstream of or within, ISA PMID:14611657 | involved in, IEA
- Or52a20 (olfactory receptor family 52 subfamily A member 20): acts upstream of or within, ISA PMID:14611657 | involved in, IEA
- Rgs7bp: acts upstream of or within, IDA PMID:15897264 | involved in, IBA
- Or10g6: acts upstream of or within, ISA PMID:14611657 | involved in, IEA
- Or2y10: acts upstream of or within, ISA PMID:14611657 | involved in, IEA
- Or10a2: acts upstream of or within, ISA PMID:14611657 | involved in, IEA
- Or5w16: acts upstream of or within, ISA PMID:14611657 | involved in, IEA
- Or4c121: acts upstream of or within, ISA PMID:14611657 | involved in, IEA
- Or6c211: acts upstream of or within, ISA PMID:14611657 | involved in, IEA
- Or10ag60: acts upstream of or within, ISA PMID:14611657 | involved in, IEA
- Or6b9: acts upstream of or within, ISA PMID:14611657 | involved in, IEA
- Rgs2 (regulator of G-protein signaling 2): acts upstream of or within, TAS PMID:11342430 | involved in, IEA
- Or5an10: acts upstream of or within, ISA PMID:14611657 | involved in, IEA
- Or1a1b: acts upstream of or within, ISO PMID:14611657 | involved in, IEA
- Or5ae1: acts upstream of or within, ISA PMID:14611657 | involved in, IEA
- Or5j1: acts upstream of or within, ISA PMID:14611657 | involved in, IEA
- Or8b56: acts upstream of or within, ISA PMID:14611657 | involved in, IEA; IBA
- Or10d1c: acts upstream of or within, ISA PMID:14611657 | involved in, IEA
- Or4c123: acts upstream of or within, ISA PMID:14611657 | involved in, IEA
- Or2k2: acts upstream of or within, ISA PMID:14611657 | involved in, IEA
- Or10n1 (olfactory receptor family 10 subfamily N member 1): acts upstream of or within, ISA PMID:14611657 | involved in, IEA
- Or6d15: acts upstream of or within, ISA PMID:14611657 | involved in, IEA
- Or2y8: acts upstream of or within, ISA PMID:14611657 | involved in, IEA
- Gna15: acts upstream of or within, TAS PMID:8838318 | involved in, IEA
- Or52ae9: acts upstream of or within, ISA PMID:14611657 | involved in, IEA
- Or7g35: acts upstream of or within, ISA PMID:14611657 | involved in, IEA
- Or7g32: acts upstream of or within, ISA PMID:14611657 | involved in, IEA
- Or8b1: acts upstream of or within, ISA PMID:14611657 | involved in, IEA; IBA
- Or8c9: acts upstream of or within, ISA PMID:14611657 | involved in, IEA; IBA
- Or5m10: acts upstream of or within, ISA PMID:14611657 | involved in, IEA; IBA
- Or1e25: acts upstream of or within, ISA PMID:14611657 | involved in, IEA
- Or10ag59: acts upstream of or within, ISA PMID:14611657 | involved in, IEA
- Or1e1: acts upstream of or within, ISA PMID:14611657 | involved in, IEA
- Gnb3: acts upstream of or within, TAS PMID:1543505 | involved in, IBA
- Or5b12b: acts upstream of or within, ISA PMID:14611657 | involved in, IEA; IBA
- Taar8c: acts upstream of or within, RCA PMID:15718104 | involved in, IEA; IBA
- Or2at4: acts upstream of or within, ISA PMID:14611657 | involved in, IEA
- Or51s1: acts upstream of or within, ISA PMID:14611657 | involved in, IEA
- Or10p21: acts upstream of or within, ISA PMID:14611657 | involved in, IEA
- Or13a20: acts upstream of or within, ISA PMID:14611657 | involved in, IEA
- Or9s13: acts upstream of or within, ISA PMID:14611657 | involved in, IEA
- Or13d1 (olfactory receptor family 13 subfamily D member 1): acts upstream of or within, ISA PMID:14611657 | involved in, IEA
- Or5d44: acts upstream of or within, ISA PMID:14611657 | involved in, IEA; IBA
- Or55b3: acts upstream of or within, ISA PMID:14611657 | involved in, IEA
- Or5c1: acts upstream of or within, ISA PMID:14611657 | involved in, IEA
- Or2t6: acts upstream of or within, ISA PMID:14611657 | involved in, IEA
- Or5w1: acts upstream of or within, ISA PMID:14611657 | involved in, IEA; IBA
- Or4x11: acts upstream of or within, ISA PMID:14611657 | involved in, IEA
- Or10b1: acts upstream of or within, ISA PMID:14611657 | involved in, IEA
- Or5p79: acts upstream of or within, ISA PMID:14611657 | involved in, IEA
- Or5m10b: acts upstream of or within, ISA PMID:14611657 | involved in, IEA; IBA
- Or5ac22: acts upstream of or within, ISA PMID:14611657 | involved in, IEA
- Or2ag12: acts upstream of or within, ISA PMID:14611657 | involved in, IEA
- Or7g31: acts upstream of or within, ISA PMID:14611657 | involved in, IEA
- Or13g1: acts upstream of or within, ISA PMID:14611657 | involved in, IEA
- Or8h10: acts upstream of or within, ISA PMID:14611657 | involved in, IEA; IBA
- Or1e22: acts upstream of or within, ISA PMID:14611657 | involved in, IEA
- Or12e9: acts upstream of or within, ISA PMID:14611657 | involved in, IEA
- Or10h28: acts upstream of or within, ISO PMID:14611657 | involved in, IEA
- Or9s14: acts upstream of or within, ISA PMID:14611657 | involved in, IEA
- Or5p76: acts upstream of or within, ISA PMID:14611657 | involved in, IEA
- Or4k48: acts upstream of or within, ISA PMID:14611657 | involved in, IEA
- Or1j10: acts upstream of or within, ISA PMID:14611657 | involved in, IEA
- Or11g7: acts upstream of or within, ISA PMID:14611657 | involved in, IEA
- Or51g1: acts upstream of or within, ISA PMID:14611657 | involved in, IEA
- Adra2c: acts upstream of or within, IDA PMID:14712229 | involved in, IEA; ISO
- Or52w1: acts upstream of or within, ISA PMID:14611657 | involved in, IEA
- Or1n2: acts upstream of or within, ISA PMID:14611657 | involved in, IEA
- Rgs9: acts upstream of or within, TAS PMID:11342430 | involved in, IEA
- Or52e4: acts upstream of or within, ISA PMID:14611657 | involved in, IEA
- Or5d18: acts upstream of or within, IDA PMID:11487625; ISA PMID:14611657 | involved in, IEA
- Or6c1: acts upstream of or within, ISA PMID:14611657 | involved in, IEA
- Or52b2: acts upstream of or within, ISA PMID:14611657 | involved in, IEA
- Or6b13: acts upstream of or within, ISA PMID:14611657 | involved in, IEA
- Or10ad1b: acts upstream of or within, ISA PMID:14611657 | involved in, IEA
- Or51f23: acts upstream of or within, ISA PMID:14611657 | involved in, IEA
- Or4k36: acts upstream of or within, ISA PMID:14611657 | involved in, IEA
- Or10v5: acts upstream of or within, ISA PMID:14611657 | involved in, IEA
- S1pr2: acts upstream of or within, ISO PMID:29453251 | involved in, IEA
- Or14j5: acts upstream of or within, ISA PMID:14611657 | involved in, IEA
- Or2ag17: acts upstream of or within, ISA PMID:14611657 | involved in, IEA
- Or52h7: acts upstream of or within, ISA PMID:14611657 | involved in, IEA
- Or8g20: acts upstream of or within, ISA PMID:14611657 | involved in, IEA; IBA
- Or5w22: acts upstream of or within, ISA PMID:14611657 | involved in, IEA
- Or4c100: acts upstream of or within, ISA PMID:14611657 | involved in, IEA
- Or8k17: acts upstream of or within, ISA PMID:14611657 | involved in, IEA
- Or12d17: acts upstream of or within, ISA PMID:14611657 | involved in, IEA
- Or1l8 (olfactory receptor family 1 subfamily L member 8): acts upstream of or within, ISA PMID:14611657 | involved in, IEA
- Or10a5: acts upstream of or within, ISA PMID:14611657 | involved in, IEA
- Or51f1: acts upstream of or within, ISA PMID:14611657 | involved in, IEA
- Or14j6: acts upstream of or within, ISA PMID:14611657 | involved in, IEA
- Or8d2b: acts upstream of or within, ISA PMID:14611657 | involved in, IEA; IBA
- Or4c105 (olfactory receptor family 4 subfamily C member 105): acts upstream of or within, ISA PMID:14611657 | involved in, IEA

GO term: G protein-coupled receptor signaling pathway
The series of molecular signals initiated by a ligand binding to its receptor, in which the activated receptor promotes the exchange of GDP for GTP on the alpha-subunit of an associated heterotrimeric G-protein complex. The GTP-bound activated alpha-G-protein then dissociates from the beta- and gamma-subunits to further transmit the signal within the cell. The pathway begins with receptor-ligand interaction, and ends with regulation of a downstream cellular process. The pathway can start from the plasma membrane, Golgi or nuclear membrane.
Identifier: GO:0007186
Synonyms: G protein coupled receptor protein signaling pathway; G protein coupled receptor protein signalling pathway; G-protein coupled receptor protein signal transduction; G-protein coupled receptor protein signaling pathway; G-protein coupled receptor signalling pathway; G-protein-coupled receptor protein signalling pathway
Parent terms: is a signal transduction
Child terms with annotated genes: sphingosine-1-phosphate receptor signaling pathway (17); G protein-coupled receptor signaling pathway, coupled to cyclic nucleotide second messenger (33); adenylate cyclase-modulating G protein-coupled receptor signaling pathway (295); phospholipase C-activating G protein-coupled receptor signaling pathway (158); G protein-coupled dopamine receptor signaling pathway (27); G protein-coupled acetylcholine receptor signaling pathway (22); G protein-coupled glutamate receptor signaling pathway (17); tachykinin receptor signaling pathway (9); neuropeptide signaling pathway (108); G protein-coupled opsin signaling pathway (8); phospholipase C-inhibiting G protein-coupled receptor signaling pathway (2); phospholipase D-activating G protein-coupled receptor signaling pathway (4); bombesin receptor signaling pathway (3); G protein-coupled purinergic receptor signaling pathway (9); G protein-coupled opioid receptor signaling pathway (21); angiotensin-activated signaling pathway (23); somatostatin receptor signaling pathway (6); cannabinoid signaling pathway (6); complement component C5a signaling pathway (4); cholecystokinin signaling pathway (3); gastric inhibitory peptide signaling pathway (2); thromboxane A2 signaling pathway (1); thyroid-stimulating hormone signaling pathway (1); follicle-stimulating hormone signaling pathway (7); luteinizing hormone signaling pathway (3); apelin receptor signaling pathway (3); leukotriene signaling pathway (5); chemokine-mediated signaling pathway (90); thrombin-activated receptor signaling pathway (10); adrenergic receptor signaling pathway (23); endothelin receptor signaling pathway (15); G protein-coupled receptor signaling pathway involved in heart process (1); calcitonin family receptor signaling pathway (11); G protein-coupled serotonin receptor signaling pathway (21); Rho-activating G protein-coupled receptor signaling pathway (6)
